Organism: Homo sapiens
Source: DGIdb

Targets (39):
- KDR (kinase insert domain receptor): DTC
- MAP4K5 (mitogen-activated protein kinase kinase kinase kinase 5): DTC
- MAP4K4 (mitogen-activated protein kinase kinase kinase kinase 4): DTC
- PLK4 (polo like kinase 4): DTC
- MAPKAPK5 (MAPK activated protein kinase 5): DTC
- SLK (STE20 like kinase): DTC
- LIMK1 (LIM domain kinase 1): DTC
- NTRK1 (neurotrophic receptor tyrosine kinase 1): DTC
- PTK2 (protein tyrosine kinase 2): DTC
- FGFR1 (fibroblast growth factor receptor 1): DTC
- TSSK2 (testis specific serine kinase 2): DTC
- CLK4 (CDC like kinase 4): DTC
- PRKG1 (protein kinase cGMP-dependent 1): DTC
- FLT4 (fms related receptor tyrosine kinase 4): DTC
- ITK (IL2 inducible T cell kinase): DTC
- SRC (SRC proto-oncogene, non-receptor tyrosine kinase): DTC
- KIT (KIT proto-oncogene, receptor tyrosine kinase): DTC
- FLT3 (fms related receptor tyrosine kinase 3): DTC
- DYRK1A (dual specificity tyrosine phosphorylation regulated kinase 1A): DTC
- FLT1 (fms related receptor tyrosine kinase 1): DTC
- PRKX (protein kinase cAMP-dependent X-linked catalytic subunit): DTC
- TSSK1B (testis specific serine kinase 1B): DTC
- NEK2 (NIMA related kinase 2): DTC
- RPS6KA5 (ribosomal protein S6 kinase A5): DTC
- RPS6KA3 (ribosomal protein S6 kinase A3): DTC
- PLK3 (polo like kinase 3): DTC
- MELK (maternal embryonic leucine zipper kinase): DTC
- EGFR (epidermal growth factor receptor): DTC
- PTK2B (protein tyrosine kinase 2 beta): DTC
- PLK1 (polo like kinase 1): DTC
- STK3 (serine/threonine kinase 3): DTC
- GSK3B (glycogen synthase kinase 3 beta): DTC
- CSF1R (colony stimulating factor 1 receptor): DTC
- AXL (AXL receptor tyrosine kinase): DTC
- LCK (LCK proto-oncogene, Src family tyrosine kinase): DTC
- JAK2 (Janus kinase 2): DTC
- BRSK1 (BR serine/threonine kinase 1): DTC
- ERBB2 (erb-b2 receptor tyrosine kinase 2): DTC
- JAK3 (Janus kinase 3): DTC

Compound: GW843682X
